carbohydrate catabolic process
Canis lupus familiaris, Gene Ontology annotations

The chemical reactions and pathways resulting in the breakdown of carbohydrates, any of a group of organic compounds based of the general formula Cx(H2O)y.

Identifier: GO:0016052
Synonyms: carbohydrate breakdown; carbohydrate catabolism; carbohydrate degradation; catabolic carbohydrate metabolic process; catabolic carbohydrate metabolism
Parent terms: is a carbohydrate metabolic process; is a catabolic process
Child terms with annotated genes: polysaccharide catabolic process (18); glycolytic process (69); oligosaccharide catabolic process (8); alditol catabolic process (6); monosaccharide catabolic process (20)
Aspect: biological process
Evidence codes: IEA electronic annotation

Genes annotated directly: involved in, IEA (6):
- CTBS (chitobiase)
- DERA (deoxyribose-phosphate aldolase)
- ENOSF1 (enolase superfamily member 1)
- GBA3 (glucosylceramidase beta 3)
- LCTL (lactase like)
- NAGA (alpha-N-acetylgalactosaminidase)

Further genes annotated to more specific terms (108):
A0A8I3MEA4, A0A8I3ML02, A0A8I3MN01, A0A8I3MNX6, A0A8I3N1E7, A0A8I3N362, A0A8I3N486, A0A8I3N5H2, A0A8I3N6A4, A0A8I3NBV4, A0A8I3NQC7, A0A8I3NSX3, A0A8I3P2H8, A0A8I3P3Q2, A0A8I3P4M1, A0A8I3P6L0, A0A8I3P771, A0A8I3P8C1, A0A8I3P8S6, A0A8I3PH64, A0A8I3PHH5, A0A8I3PS87, A0A8I3PZE8, A0A8I3Q7R7, A0A8I3QBL2,
A0A8I3QPR4, A0A8I3RTT0, A0A8I3RUK5, A0A8I3S0H7, A0A8I3S562, A0A8I3S9R2, ADPGK, AGL, ALDOA, ALDOB, ALDOC, ATG12, ATG2A, ATG2B, ATG3, BPGM, DHDH, ENO1, ENO2, ENO3, ENO4, GAA, GALE, GALK1, GALM,
GALT, GAPDH, GAPDHS, GCK, GK, GK2, GK5, GLB1L, GPI, HK1, HK2, HK3, HKDC1, LCT, LOC100683724, LOC100688969, LOC102151775, LOC102154094, LOC106558049, LOC106558132, LOC106560188, LOC119877479, LOC477441, LOC481849, LRP5,
MAN2C1, MPI, NEU1, NEU2, NEU3, NEU4, PFKL, PFKM, PFKP, PGAM1, PGAM2, PGK1, PGK2, PGM2, PHKA1, PHKG1, PHKG2, PKLR, PKM, PYGB, PYGL, PYGM, RB1CC1, RBKS, SORD,
STBD1, TKFC, TPI1, TREH, UCP2, WDR45B, WIPI1, WIPI2
